# dauer larval development

Organism: Caenorhabditis elegans
Source: Gene Ontology annotations
Aspect: biological process
Evidence codes: IDA direct assay; IEA electronic annotation; IGI genetic interaction; IMP mutant phenotype; TAS traceable author statement

The process whose specific outcome is the progression of the dauer larva over time, through the facultative diapause of the dauer (enduring) larval stage, with specialized traits adapted for dispersal and long-term survival, with elevated stress resistance and without feeding.

Genes annotated directly (71):
- aap-1 (SH2 domain-containing protein): involved in, IGI with age-1 PMID:12393910; IGI with daf-2 PMID:12393910; IMP PMID:12393910
- age-1 (Phosphatidylinositol 3-kinase age-1): involved in, IMP PMID:8700226
- atg-18 (Autophagy-related protein 18): involved in, IGI with daf-2 PMID:12958363
- atg-7 (Ubiquitin-like modifier-activating enzyme ATG7): involved in, IGI with daf-2 PMID:12958363
- atp-2 (ATP synthase subunit beta, mitochondrial): involved in, IMP PMID:11410594
- bar-1 (Beta-catenin/armadillo-related protein 1): involved in, IGI with daf-2 PMID:15905404
- bec-1 (Beclin homolog): involved in, IGI with daf-2 PMID:12958363
- catp-1 (Cation-transporting P-type ATPase N-terminal domain-containing protein): involved in, IGI with daf-2 PMID:17251264
- daf-1 (Cell surface receptor daf-1): involved in, IGI with daf-14 PMID:10625546; IMP PMID:10625546; IGI with daf-4 PMID:10887089; IMP PMID:10887089; 3 more
- daf-11 (Receptor-type guanylate cyclase daf-11;guanylate cyclase): involved in, IGI with daf-14 PMID:10625546; IMP PMID:10625546; IMP PMID:10790386; IGI with daf-7 PMID:11677050; 1 more
- daf-12 (Nuclear hormone receptor HR3;Nuclear hormone receptor family member daf-12): involved in, IMP PMID:10859169
- daf-14 (Smad-related protein daf-14): involved in, IGI with daf-1 PMID:10625546; IGI with daf-7 PMID:10625546; IGI with daf-8 PMID:10625546; IGI with daf-11 PMID:10625546; 1 more
- daf-16 (Forkhead box protein O): involved in, IGI with daf-2 PMID:11381260; IGI with bar-1, daf-2 PMID:15905404
- daf-18 (Phosphatidylinositol 3,4,5-trisphosphate 3-phosphatase and dual-specificity protein phosphatase daf-18): involved in, IGI with daf-16 PMID:11381260
- daf-2 (Insulin-like receptor subunit beta;Protein kinase domain-containing protein;receptor protein-tyrosine kinase): involved in, IMP PMID:10625546; IMP PMID:11381260; IMP PMID:15905404; IMP PMID:23665919; 2 more
- daf-28 (uncharacterized protein): involved in, IMP PMID:12654727; IGI with ins-17, fsn-1 PMID:23665919; IGI with ins-5, fsn-1 PMID:23665919; IGI with ins-6, fsn-1 PMID:23665919; 4 more
- daf-3 (Smad protein daf-3): involved in, IMP PMID:7219552; IEA
- daf-31 (N-alpha-acetyltransferase daf-31): involved in, IMP PMID:25330189
- daf-4 (Cell surface receptor daf-4;Serine/threonine-protein kinase receptor;receptor protein serine/threonine kinase): involved in, IMP PMID:10625546; IGI with daf-1 PMID:10887089; IGI with daf-7 PMID:10887089; IMP PMID:10887089; 3 more
- daf-5 (Ski protein homolog): involved in, IGI with daf-8, daf-14 PMID:14681186; IGI with daf-8, daf-14, sma-2 PMID:14681186
- daf-7 (Dauer larva development regulatory growth factor daf-7): involved in, IGI with daf-14 PMID:10625546; IMP PMID:10625546; IGI with daf-4 PMID:10887089; IMP PMID:10887089; 4 more
- daf-8 (Smad protein daf-8): involved in, IGI with daf-14 PMID:10625546; IMP PMID:10625546
- daf-9 (3-ketosteroid oxygenase;Cytochrome P450): involved in, IMP PMID:15084462; IMP PMID:3350212
- dao-5 (Nucleolar protein dao-5): involved in, TAS PMID:11743719
- eak-4 (Protein eak-4): involved in, IGI with age-1 PMID:16839187; IGI with akt-1 PMID:16839187; IGI with daf-16 PMID:16839187; IGI with pdk-1 PMID:16839187; 1 more
- eak-6 (Tyrosine-protein phosphatase non-receptor type eak-6): involved in, IGI with age-1 PMID:16839187; IGI with akt-1 PMID:16839187; IGI with pdk-1 PMID:16839187; IMP PMID:16839187; 1 more
- fsn-1 (F-box/SPRY domain-containing protein 1): involved in, IGI with ins-17, daf-28 PMID:23665919; IGI with ins-5, daf-28 PMID:23665919; IGI with ins-6, daf-28 PMID:23665919; IGI with ins-4, daf-28 PMID:23665919; 2 more
- ftt-2 (14-3-3 domain-containing protein;14-3-3-like protein 2): involved in, IGI with daf-2 PMID:17098225
- gpa-3 (Guanine nucleotide-binding protein alpha-3 subunit): involved in, IMP PMID:19797623
- hen-1 (HEsitatioN behavior): involved in, IGI with daf-7 PMID:18674914
- hid-1 (Protein HID1): involved in, IMP PMID:14504222
- hpl-2 (Chromobox protein homolog hpl-2): involved in, IMP (occurs in nervous system; occurs in intestine) PMID:22185090
- hsf-1 (Heat shock transcription factor hsf-1): involved in, IGI with age-1 PMID:14668486
- hsp-90 (Heat shock protein 90): involved in, IGI with daf-7 PMID:11677050; IMP PMID:11677050
- ifta-2 (Intraflagellar transport associated protein 2): involved in, IMP PMID:16968739
- ins-17 (Insulin-like peptide 17): involved in, IGI with fsn-1, daf-28 PMID:23665919
- ins-3 (putative insulin-like peptide beta-type 3): involved in, IGI with fsn-1, daf-28 PMID:23665919
- ins-4 (putative insulin-like peptide beta-type 1): involved in, IGI with fsn-1, daf-28 PMID:23665919
- ins-5 (Putative insulin-like peptide beta-type 6): involved in, IGI with fsn-1, daf-28 PMID:23665919
- ins-6 (putative insulin-like peptide beta-type 5): involved in, IGI with fsn-1, daf-28 PMID:23665919
- kin-29 (Serine/threonine-protein kinase kin-29): involved in, IMP PMID:12717735; IGI with daf-7 PMID:15840165
- lgg-1 (Protein lgg-1): involved in, IGI with daf-2 PMID:12958363
- mrp-1 (ABC-type glutathione-S-conjugate transporter): involved in, IGI with unc-31 PMID:15983401
- natc-1 (Protein MAK10 homolog): involved in, IGI with daf-2 PMID:25330323
- natc-2 (N-terminal methionine N(alpha)-acetyltransferase NatC): involved in, IGI with daf-2 PMID:25330323
- ncr-1 (NPC intracellular cholesterol transporter 1 homolog 1): involved in, IGI with ncr-2 PMID:10801441
- ncr-2 (NPC intracellular cholesterol transporter 1 homolog 2): involved in, IGI with ncr-1 PMID:10801441; IGI with ncr-1 PMID:15509773
- oga-1 (protein O-GlcNAcase): involved in, IGI with daf-2 PMID:16882729
- ogt-1 (UDP-N-acetylglucosamine--peptide N-acetylglucosaminyltransferase;protein O-GlcNAc transferase): involved in, IGI with daf-2 PMID:16051707
- pdk-1 (3-phosphoinositide-dependent protein kinase 1): involved in, IGI with age-1 PMID:10364160; IGI with akt-1 PMID:10364160; IGI with daf-12 PMID:10364160; IGI with daf-16 PMID:10364160; 1 more
- pkc-1 (Protein kinase C;Protein kinase C-like 1B): involved in, IMP PMID:21933341
- pptr-1 (Serine/threonine-protein phosphatase 2A regulatory subunit pptr-1): involved in, IGI with daf-2 PMID:19249087
- sca-1 (Calcium-transporting ATPase): involved in, IGI with daf-16 PMID:16380712
- scd-2 (ALK tyrosine kinase receptor homolog scd-2): involved in, IGI with daf-7 PMID:18674914
- sdf-9 (Protein sdf-9): involved in, IGI with age-1 PMID:16839187; IGI with akt-1 PMID:16839187; IGI with daf-16 PMID:16839187; IGI with pdk-1 PMID:16839187; 2 more
- sir-2.1 (NAD-dependent protein deacetylase sir-2.1): involved in, IGI with daf-1 PMID:11242085; IGI with daf-4 PMID:11242085
- sma-4 (Dwarfin sma-4;MH2 domain-containing protein): involved in, IGI with daf-1 PMID:9847239; IEA
- sma-5 (Mitogen-activated protein kinase sma-5;Protein kinase domain-containing protein): involved in, IGI with daf-7 PMID:18674914
- sma-6 (Serine/threonine-protein kinase receptor sma-6): involved in, IGI with daf-7 PMID:15840165; IGI with daf-1 PMID:9847239
- soc-1 (Multisubstrate adapter protein soc-1): involved in, IGI with daf-7 PMID:18674914
- srbc-64 (Serpentine Receptor, class BC (Class B-like)): involved in, IMP PMID:19797623
- srbc-66 (Serpentine Receptor, class BC (Class B-like)): involved in, IMP PMID:19797623
- srg-36 (Serpentine receptor class gamma): involved in, IGI with srg-37 PMID:21849976
- srg-37 (Serpentine receptor class gamma): involved in, IGI with srg-36 PMID:21849976
- sta-1 (Signal transducer and activator of transcription 1): involved in, IGI with daf-3, daf-7 PMID:16401427; IGI with daf-4 PMID:16401427; IGI with daf-7 PMID:16401427; IGI with daf-14 PMID:16401427; 1 more
- tax-6 (Serine/threonine-protein phosphatase 2B catalytic subunit): involved in, IGI with unc-3 PMID:11879652
- trip-4 (TRIP4/RQT4 C2HC5-type zinc finger domain-containing protein): involved in, IDA PMID:10884342
- ttx-3 (LIM/homeobox protein ttx-3): involved in, IGI with daf-7 PMID:9292724
- unc-119 (Protein unc-119): involved in, IMP PMID:8582641
- unc-3 (Transcription factor unc-3): involved in, IGI with tax-6 PMID:11879652
- unc-51 (Serine/threonine-protein kinase unc-51): involved in, IGI with daf-2 PMID:12958363

Genes annotated directly: involved in, IEA (6):
- glp-1 (glp-1/Notch intracellular domain)
- lin-12 (lin-12/Notch intracellular domain)
- Y54F10BM.3 (Tyrosine-protein phosphatase domain-containing protein)
- ptp-5.3 (Tyrosine-protein phosphatase domain-containing protein)
- ptp-5.2 (Tyrosine-protein phosphatase domain-containing protein)
- ptp-5.1 (Tyrosine-protein phosphatase domain-containing protein)

Further genes annotated to more specific terms (21):
bpnt-1, che-11, che-3, crh-1, daf-22, daf-25, dhs-28, dyf-11, fbxl-1, hcf-1, hlh-13, hlh-25, ins-18, lag-1, lag-2, nuo-1, osm-1, osm-3, osm-5, strd-1, tatn-1

Identifier: GO:0040024
Parent terms: is a nematode larval development
Child terms with annotated genes: dauer entry (17); dauer exit (11); maintenance of dauer (4)
